regulation of intrinsic apoptotic signaling pathway
Homo sapiens, miEAA, miRPathDB GO Biological process mature

microRNAs (44):
hsa-miR-153-3p, hsa-miR-146a-5p, hsa-miR-6755-5p, hsa-miR-125b-1-3p, hsa-miR-155-3p, hsa-miR-199a-5p, hsa-miR-223-3p, hsa-miR-200c-3p, hsa-miR-106b-3p, hsa-miR-125a-5p, hsa-miR-128-3p, hsa-miR-15b-5p, hsa-miR-4799-5p, hsa-miR-29b-3p, hsa-miR-505-5p, hsa-miR-148b-5p, hsa-miR-6508-5p, hsa-miR-615-3p, hsa-miR-625-3p, hsa-miR-708-5p, hsa-miR-27a-3p, hsa-miR-184, hsa-miR-8067, hsa-miR-204-5p, hsa-miR-34a-5p,
hsa-miR-17-5p, hsa-miR-451a, hsa-miR-29a-3p, hsa-miR-448, hsa-miR-182-5p, hsa-miR-1207-5p, hsa-miR-203a-3p, hsa-miR-138-5p, hsa-miR-422a, hsa-miR-744-5p, hsa-miR-133b, hsa-miR-378b, hsa-miR-21-5p, hsa-miR-429, hsa-miR-126-3p, hsa-miR-135a-5p, hsa-miR-125b-5p, hsa-miR-205-5p, hsa-miR-143-3p
